Organism: Danio rerio
Source: Alliance of Genome Resources disease annotations
Evidence codes: IEA electronic annotation

Associated genes (1):
- kdm5c (lysine demethylase 5C): implicated via orthology, IEA based on KDM5C (Hsa)

Disease: descending colon cancer
Identifier: DOID:12190
Synonyms: Ca descending colon; malignant neoplasm of left colon; malignant tumor of descending colon
Parent terms: is a colon cancer
